# MicroRNA MIR888 family

Organism: Homo sapiens
Source: HGNC gene groups

References: PMID:25926074, PMID:28915635.

Members (5):
MIR888 MIR890 MIR892A MIR892B MIR892C

Identifier: HGNC group 1796
Parent terms: subgroup of MicroRNAs (MIR)
